Gene set: MP:0005152 pancytopenia
Species: Mus musculus
Database: Enrichr library MGI Mammalian Phenotype 2017
Set type: genes associated with a phenotype

Genes (16):
Zfp36l2, Ssbp2, Alas2, Erg, Inha, Ifng, Trp53, Rpl27a, Atr, Rab27a, Faap20, Sipa1, Rad50, Prkdc, Stx11, Tinf2
